Disease: Lecithin Acyltransferase Deficiency
Species: Homo sapiens
Database: DisGeNET, all sources
UMLS: C0023195
Class: Disease or Syndrome

Score 0.3 or more (1):
LCAT

Score below 0.1, mostly text-mined (8):
GPR162, APOA1, ABCA1, AGT, APOA2, UCP1, LMF1, LPAL2
